Ammonia (HMDB00051)
Homo sapiens, Enrichr library HMDB Metabolites

Set type: enzymes and proteins linked to a metabolite
Resource: http://www.hmdb.ca/downloads

Genes (56):
TGM1, TGM2, MAOB, ASRGL1, DAO, PNPO, LOX, GNPDA1, FTCD, TGM6, DDO, PADI2, AOC3, CAD, AICDA, TGM7, GLUD2, UPB1, CDA, TGM4, GMPR2, F13A1, CPS1, GLS2, PADI1,
PADI3, BTD, TGM3, AMPD3, RHCG, HAL, CTPS2, CTH, RHBG, AOC2, AOC1, DCTD, TGM5, GMPR, GLS, GLUL, GDA, GLUD1, AMPD1, QPCT, AMT, RHAG, SDS, ADA, GMPS,
MAOA, HMBS, PADI4, CTPS1, GNPDA2, AMPD2
